Organism: Mus musculus
Source: miEAA, TransmiR Transcription factors precursor

microRNAs (27):
mmu-mir-101c mmu-mir-12192 mmu-mir-12201 mmu-mir-132 mmu-mir-185 mmu-mir-1938 mmu-mir-1960 mmu-mir-207 mmu-mir-212 mmu-mir-3064 mmu-mir-3084-2 mmu-mir-5133 mmu-mir-6236 mmu-mir-6397 mmu-mir-6911 mmu-mir-6930 mmu-mir-6934 mmu-mir-6945 mmu-mir-6970 mmu-mir-6971 mmu-mir-6972 mmu-mir-6979 mmu-mir-6990 mmu-mir-7024 mmu-mir-7035
mmu-mir-7073 mmu-mir-8097

microRNA set: Egr1
